Transcription factor: ZFP14 (ZFP14 zinc finger protein)
Species: Homo sapiens
Database: ChEA3 tissue library, brain
Content: genes co-expressed with the factor in samples of this tissue

Co-expressed genes (300):
TBC1D32, ARHGAP15, HTN1, RP11-749H20.3, CFAP69, KCNE4, WDPCP, TMEM212, PARP15, SHISA9, CYSLTR1, GADL1, AKR1B15, ZC3H11D, ZSCAN30, GALR1, CCDC125, ASTN2, PUS7L, ALPK1, TMEM182, ZNF91, KYNU, RP11-153M7.3, ATP10B,
TNFRSF9, MYLK3, XAF1, AP002962.1, CLN5, TIGD1, FAM228B, TCAF2, AGO3, SULT1B1, KLRD1, ZNF471, ANKRD36C, EYS, FSIP2, ASB3, FRK, CTD-2554C21.2, KPNA5, PCDHA4, ACSM2A, REXO1L1P, FAM241A, RPAP2, BAZ2B,
TPH2, CHD9, ANKLE1, ABCA9, TRPC1, SLFN12L, POGLUT1, ODF2L, UBA6, ANKRD36, HTN3, ANKRD36BP2, TMEM45A, EFCAB6, ZNF292, SFT2D2, OR2M3, PCMTD1, RDH16, LDHAL6CP, MORC4, RP11-455G16.1, PPIP5K2, ADAMTSL3, ABCC9,
CAPS2, FTO, OPHN1, INTU, CYP3A5, ZNF638, PLCL2, CCDC88A, MYLKP1, TBC1D8B, BLOC1S6, FCRL5, HSD17B2, F2RL3, SLC22A25, TOGARAM2, CFAP54, CFLAR, MPV17L, RP11-307A17.2, FBXO15, PGM2L1, VPS13B, ORC4, SPATA6L,
MIPOL1, ZNF891, IKZF3, PCM1, PNISR, POTEC, HTRA4, RPS3AP50, AC008072.1, ACOT11, RP1-76C18.1, RASEF, KLHL28, ZNF382, ADAM32, EPPIN, RP11-124L9.2, PHC3, LINC02898, LCLAT1, UBR2, ERVW-1, BTBD18, PKD1L2, AL023806.1,
TMEM236, ZNF286B, NOS1, GBP4, KLF8, CTCFL, OGA, TTC3, GSG1, RGPD5, RP5-1000K24.2, RC3H1, RPS6KA5, CCDC122, DYNAP, NEDD4, RP11-484L7.2, NEMF, CSNK1A1, NPAP1, NIBAN3, RP11-568K15.1, ADGRE2, CATSPERB, HELB,
DDX6, CYSLTR2, NXNL2, KMT2E, POLR2J3, ZNF484, GTF2IP7, ATP9B, PCDHGA8, FAM106A, PGBD4, MRPL42, OLA1P3, TNRC6B, ARID2, FMO5, DELEC1, ATM, CCDC171, SHPRH, CCDC30, UGGT2, ANKRD12, MYOM3, KCNV1,
CPLANE1, PTBP2, MBD5, UGT1A1, NOPCHAP1, TRAPPC3L, HEATR4, RP11-386I23.1, SERPINA10, PDE6A, ARID4A, CFAP107, TCF23, RP11-536C10.3, PPP1R12A, ARIH1, OPRD1, LINC00680, MCOLN3, TSC22D2, N4BP2L2, RSPH3, TOR1AIP2, SPTLC3, PDS5B,
SHC4, GRAMD4P3, RB1CC1, CSPG4P12, PTGR3, OPRM1, ADGRF1, RLF, CCL28, REV3L, SLC35A3, KIAA1328, NAV3, ZNF519, OGT, PPP1R9A, ANKRD36B, RP11-10O17.1, SDCCAG8, RP11-74M13.4, PLG, APOL4, AC156455.2, ZC2HC1A, CCDC66,
ABCA6, DPYSL2, B4GALNT2, FBXO48, TTC3P1, KDM5A, EIF4E, GLB1L3, SLC30A2, GSDMA, C4BPB, CYB5R4, PCMTD2, ACBD7, MAP1B, REL, ACSM2B, MDM4, CA5B, RND3, PATE4, ANKRD10, SBNO1, PHIP, GSTO2,
TECRL, JMJD1C, THUMPD1, EFCAB3, CASP14, MATR3, RP11-526A4.1, RIF1, WTIP, CCDC144A, PPP6R3, LRRC49, ADH4, ZNF793, ADNP, BMS1P1, POGZ, WHAMMP2, TMEM33, RNMT, ZBTB37, KCNA7, MEFV, PARGP1, RP11-453N18.1,
RABGAP1L, MDS2, KMT2C, TRA2A, SCART1, PTPN4, AC024560.3, LY9, ZNF286A, RFX3, STMN1, ASPA, DNAJC10, DNAH7, KIR3DX1, MIER1, HCAR1, KCNRG, CEP162, HLA-DQA1, CCNC, HSPD1P15, CNKSR3, TMEM41B, PIK3C3
